# KYSE-70

Organism: Homo sapiens
Source: Harmonizome dataset COSMIC Cell Line Gene Mutation Profiles
Set type: cell line
Association: gene-cell line associations by mutation of gene in cell line
Measurement: gene mutation by data aggregation

disease: carcinoma, squamous cell (Cell Line Ontology, CLO_0007137)

Genes (821):
PITRM1 HABP2 LCN1 MSLN RAC2 STAC2 CAPSL BNC1 PROC USP16 SLC25A13 MUC1 ARHGEF4 OPRL1 ANO3 FZD4 ABI3BP NXPE2 KSR2 FMO5 PPFIBP1 SREBF2 GPR149 VPS8 OR1L8
TTC12 SELENOW TBC1D31 RASAL2 MYCBP2 DEPDC4 CFLAR HAGHL FBXO39 PLEC SMYD1 KRR1 NUP85 SLC17A7 TIE1 CYP4F22 SPICE1 TEX15 ITPRIPL2 VPS13B ADAMTS2 ZNF257 KRT6C IL4I1 SAXO2
DNAH1 LAMC1 DLGAP4 TRIM58 BOD1L1 MYOF MRPL47 SPTAN1 TMEM9 SALL2 ESYT3 CLSPN OR10J5 IFNA5 PALM2AKAP2 CTBP2 CHAD MYH4 SCAF11 ZFP1 TRPS1 CCDC27 EPHA7 ATP2C2 ZDHHC17
SGIP1 NBPF10 ZMYND8 NGB DST WNT8A METTL6 MLN DNAH5 CDKN1B ABCA3 GANAB NPL BRSK2 ZFHX2 OBI1 AIRE AMY1C SATL1 CPD HP CGGBP1 NT5C1B FGFR3 NUP62
DOT1L PINX1 ATP6V0A2 PKD1L1 CTNNA2 LRP1 KHSRP PTPRO PLA2G4E H1-4 CACNA1G DCP1B FMN1 COL14A1 TRPV6 TRMT10C RBL1 ACKR3 RNASEH1 ZNF121 CWF19L2 ZNF837 PCDH1 ASH1L ASXL1
POLR2E SLC12A4 ICE1 COL17A1 ALOX5AP PIK3R2 PEX5L FHOD1 MRI1 SLC23A3 MYO3A CXXC1 PLXNB1 KIAA1671 SLCO1B3 NOMO2 ARID1A HP1BP3 SYTL2 ZBTB7C MED26 BAZ2B FMNL3 RET CHFR
EXOC6B SPTBN1 NETO1 PDE4C PPEF2 SBNO2 PKD1 SOX30 ETS1 MAP2K6 SLC44A2 PCLO HDAC3 CRAT BAG4 NEK11 PRKCSH ITGAV WNK2 APBB3 HS6ST1 LAMA2 ZNF773 FLVCR1 CYP2A7
PCDHA12 UNC45A MR1 MUC17 PRAMEF12 IRS4 ZNF254 TPTE2 OR14K1 AURKC MKNK2 MRTO4 NOL4 HVCN1 KMT2D NCOR1 CSNK1G3 SCAI MYH8 GBA1 B3GALT5 POLR1F ROBO3 TDRD5 ANKRD20A4P
KRT1 EGFR FREM1 TMEM181 CMTM7 BCL6B OFD1 GALNT9 VPS41 COL22A1 LRIT1 SLC47A1 NDUFA2 QRFPR ATXN7L1 GLYATL2 ZIC1 PLEKHG3 ABCB6 KIF5C MRPL21 ZNHIT1 RICTOR KCNH5 TEPSIN
ZNF793 ALG10B OR2J2 PLTP ZNF440 MINAR1 INKA2 KIT KHK NCAPG2 ZNF544 ZNF521 CEP350 SPEF2 RABGGTA OR52A5 MGAM EHD2 ABHD15 PANX3 PLXNA4 LRRK2 CTAGE9 SOX12 ADCY1
NGLY1 NDRG4 GATA3 ZNF417 TMEM178A SIGLEC5 MASTL IFI44 MUC16 STXBP5 GCLM PACS1 HIF3A TOP2B POLQ RTN4RL2 CNTLN PIP4K2A APOB SEL1L3 TYMS PTPRD GINS2 NUTM2G OR4Q3
PPP1R37 RGL3 NFE2L2 OR2F2 ANKHD1 HOXC4 SLC25A26 OTOGL RREB1 PCDH11X MYH1 ZXDA CDC16 OBSCN MICAL2 ADHFE1 CAPN1 TRMT2A EPB41L1 OR4E2 PLCB1 SRGAP3 CACNA1D INTS6L KALRN
FGA SLC27A3 TNR KCTD20 PREX1 CEP170 TIMP1 OR10R2 RP1 UBFD1 PTCHD3 DEK PRSS1 CIT NKAIN3 DOCK10 CACNB1 RNF146 ZNF98 UGT2B7 CMTM8 ZNF285 RCOR2 PPP4R4 SIRT7
ATP8B1 MAST4 COG5 NEB COL6A2 SYBU NDC1 DGKD TAS2R5 TFIP11 CC2D2B PIP5K1B TRIM27 FMO2 ALMS1 LTBP1 PRUNE2 ZNF514 PLEKHS1 SLCO1C1 STK11IP PSD3 BRD10 ST18 COLEC10
CD1A FYCO1 GSR FRYL CLEC4M PDZRN3 SYNE2 RHPN1 ZNF81 FBLIM1 IMPG2 ATP2B1 PRB1 TREML2 CEP131 INTS5 COQ8A MDC1 IRS1 PABPC1 OR5M8 HLA-C NALCN MGAT5 TMEM82
CCDC144A KRT27 SGMS1 FBXW10 FRAS1 PCDH17 TP53 DDX3X EML2 DNAH10 ADRA2C SLC29A4 ERI3 SLC29A3 PLAT FGFBP3 GALNT16 SCN3B BCL2 GIPC3 PRG4 NDUFA13 RHEB MKI67 HCN1
KIF17 SIPA1L3 LY75 KIR2DL3 ADAT1 RHBDL2 ALDH5A1 LMBRD2 MX1 OR5AU1 ADAM9 USP35 SRRT IDUA PLBD1 USP6 CSMD1 TRAPPC6A SREBF1 PDXDC2P-NPIPB14P LIN7A ZDHHC16 GPHRA PRKCQ RFX5
ABCC9 GPR84 FAM131B CACNA1E FRY KRT5 FNDC3B ITGA6 ISX DRGX PGBD2 ZNF507 FAM149B1 ID2B OGDH ZNF211 ZNF543 FAR2 SLC14A2 ZNF860 DDX59 PTX4 OR52N4 CBS UNC80
KRT9 PDE4DIP VPS28 NELFE FNDC1 CACNA1B LRRC66 ITPR1 PCBP4 COL9A2 IQUB OR2AG2 AHNAK ITIH2 PMM2 PPP1R9A CATSPERG ZNF534 WDR33 FH AHNAK2 TRO EHBP1L1 FRMPD1 CACNA2D3
CSTA MUC21 INTS10 FCGR1A USP29 OR5K2 NRG1 CSNK1A1L PCDHGB4 EVL SEMA4C ACVR2A PTPRT RAD21 NUDT12 MUC19 FURIN KCTD12 ZIM2 ABCA4 XRN1 SH2D1B DAXX AHRR ZNF155
EXOC3L4 TENM4 MCM9 MORC2 ANKRD26 PIWIL3 NFXL1 BBX ITGB5 CPXM1 EDEM3 APLP2 MAN2C1 FOXM1 PIK3C3 USH2A TBC1D30 ZMAT1 GLYCTK LHFPL2 TTN MRGPRX4 MDGA2 NRXN2 LONRF3
LY9 FLG2 KIF4B TNK2 PCDHA3 GFPT2 SLITRK4 AADACL3 PCDHA8 TMEM86A DOCK8 TBC1D1 CR1 PCDHGC3 PAPLN ZNF646 PLXNB3 RSKR TOR1AIP2 SCUBE2 ZNF76 PRKD3 CFTR RHBDL1 OR2T8
BCKDHB GGT1 SMG9 RAP1GAP2 GNA14 SPTB MUCL3 DNAH14 UBN1 PLEKHA8 ORC4 RIMS2 NPAS4 ZNF808 COL5A3 ZBTB40 NCAPD3 SCARF1 CEP192 CTC1 UCMA VAMP8 BBS9 CCDC70 ADAMTS12
ALPK1 ANKS4B H3C11 PANK3 OPA1 MROH2B RUBCNL WIPF3 NUCLEOLIN ZNF716 RXRA TRIM49C ANKRD30B ZFP3 CYP2C9 RPE65 DNHD1 TFCP2L1 EVI5L YME1L1 UNC79 OR8K1 ANKFY1 ATP13A2 KRTAP5-10
HYDIN SPEG CACNA1I ARHGEF35 EPHA4 DYNC1H1 LPIN1 LPCAT1 NUP160 FRS3 NXPE4 ARHGAP27 SYNE1 TRIM8 ATP10B MAGEA1 ANKRD24 UBTF PPP1R14A DNAH2 EFHC1 ATP13A4 IWS1 CDH9 DBF4B
DNAAF2 PLSCR2 TFCP2 MCM4 GRIN3B SLC35C1 CCL23 ZNF841 CSRP2 SNAP47 GAS7 RALY SCN9A GPR108 CMTM1 GBP7 MTREX FCGBP YIPF6 PIK3CA CELF3 PEG3 LRP4 CNTNAP5 XIAP
LAMA5 CA3 RELN ERCC6 ARHGEF26 VN1R1 DDX11 RHBDD1 TMCO4 MTG2 P2RY6 ZNF91 CYP4F3 DNAH7 TCN1 ASXL3 CARD6 MUC15 ARHGEF12 VN2R1P OR5B3 ACOXL ERF ZNF729 PASK
CD48 SETD1B KLHL42 TP53I13 IL7 RFLNA WNK1 MAPK4 PLEKHA5 TSGA10 CLDN4 TRHDE ADCY9 PNPLA1 MUC4 POLR2B RAB11FIP1 LIFR PROM2 CLEC5A AKR1B15 TRAF3IP3 DYNC2I2 ATP2A3 CHST6
MDM4 SMARCC1 SLC39A3 HEPACAM KIF27 CNTN5 MARF1 ANO7 ANKRD62 TM4SF5 ZNF22 TTC13 COBL ATP13A5 TESPA1 GDF6 SLC17A9 RIMBP2 MINDY4 CFAP44 SYT6 ASPM CCDC116 CHD4 SCIN
CACNA1H DNAH17 KHDC4 SPTA1 ONECUT2 ZNF813 CALHM1 COL1A1 OR6B1 KRT6B RAB40AL BCL2L1 LRPPRC CFH SIK1 APBA2 TGM6 ATP10A CTXN1 ANO1 HECW2 EIF1 MBNL2 FSTL4 PKHD1
TRIB3 BRPF3 TTC39A CASP8AP2 DOCK2 F5 PPP1R21 FZD7 DOLPP1 NKAIN2 NNT CNKSR2 CLCN2 NACAD KIF9 ZP4 SMCHD1 CRYBG3 DZANK1 PCDH15 TLR3 PEX26 TMEM52 STYK1 EFNA4
NR4A3 IFT57 CDH7 ITGA7 SMG8 FHIP1B IDNK NLRP9 MTHFD1 MACF1 ANKHD1-EIF4EBP3 MTMR9 TRIM73 DDIT3 OR51S1 BCKDHA ZNF333 FCRL5 EIF4B ZNF788P MED13 COL4A3 EHMT1 POLN DENND4C
H2BW2 NLRP14 PALS1 TTYH1 MIB1 SLC28A3 CMTM4 LAMB4 MAP2K3 LINGO2 MDH1B WDR35 OR2B2 EGFLAM KLHL4 MYOM1 CCDC175 EHD3 KIAA1755 TRAM2 KANK2
